# GO0071361 cellular response to ethanol

Organism: Mus musculus
Source: miEAA, miRWalk GO mature

microRNAs (2):
- mmu-miR-143-3p
- mmu-miR-145a-5p
